Organism: Homo sapiens
Source: HGNC gene groups

Members (18):
- CORIN (corin, serine peptidase)
- HPN (hepsin)
- ST14
- TMPRSS11A
- TMPRSS11B
- TMPRSS11D
- TMPRSS11E
- TMPRSS11F
- TMPRSS12
- TMPRSS13
- TMPRSS15
- TMPRSS2
- TMPRSS3
- TMPRSS4
- TMPRSS5
- TMPRSS6
- TMPRSS7
- TMPRSS9

Gene group: Type II transmembrane serine proteases
References: PMID:32196551.
Identifier: HGNC group 2020
Parent terms: subgroup of Serine proteases (PRSS)
